Organism: Rattus norvegicus
Source: Rat Genome Database disease ontology annotations
Evidence codes: ISO sequence orthology

Genes annotated directly (4):
- Icam1 (intercellular adhesion molecule 1): ISO PMID:20445114
- Il1a (interleukin 1 alpha): ISO PMID:8162643
- RT1-Bb (RT1 class II, locus Bb): susceptibility, ISO PMID:1625093
- Ctla4 (cytotoxic T-lymphocyte-associated protein 4): ISO PMID:17287608

Disease: iridocyclitis
Acute or chronic inflammation of the iris and ciliary body characterized by exudates into the anterior chamber, discoloration of the iris, and constricted, sluggish pupil. Symptoms include radiating pain, photophobia, lacrimation, and interference with vision.
Identifier: DOID:9383
Synonyms: heterochromic cyclitides; heterochromic cyclitis; iridocyclitides; primary iridocyclitis
Parent terms: is a anterior uveitis; is a iris disease
